# Chronic obstructive pulmonary disease

Organism: Homo sapiens
Source: Enrichr library Jensen DISEASES
Set type: genes associated with a disease
Resource: http://diseases.jensenlab.org/

Genes (135):
ASB1, ADARB1, WNT3, SYT10, SNRPN, ADAM19, DENND1A, TET2, SLC16A10, PGBD1, OR5V1, TBCK, DAAM2, CDYL, CALN1, LDB2, COL1A2, FHIT, IL6R, PDIA4, CDRT4, GSTO2, HTR4, FBXO38, RAB5B,
CCDC38, CD96, TSPYL1, KYAT3, DKK2, CNIH3, PTCH1, PID1, SNTG1, SEMA7A, ZNF462, DLG2, DCDC2, THSD4, ARHGEF10, MSH5, TWIST2, HHIP, ANXA5, SRP72, NID2, KANSL1, SNRPF, AGER, PPP1R14C,
PLCE1, LINC01556, PTPRH, APP, MFAP2, ADGRG6, RHBDD1, TNS1, NTN4, IREB2, PTPRD, C15orf32, LRRC9, ITGA1, TRIM27, LY6G6F, LINC02869, B8ZZR3, NWD2, HLA-DRA, TSPYL4, VAT1L, DDR1, VPS53, SEMA3D,
NCR3, RAB4B, FAM13A, CCDC91, MICB, LRMDA, MAP3K13, FTO, SPATA9, CHRNA3, GSTCD, NOTCH4, TMEM163, GTF2H4, ARMC2, ZSCAN31, SPATA13, ST8SIA2, C16orf96, RIPOR2, RBM19, ZKSCAN3, INTS12, ZNF311, MAPT,
MMP15, PCDH8, CFDP1, HLA-DQB1, SECTM1, NT5DC1, CHRNA5, ACKR3, TRPC6, ITPR1, OR12D3, CDC123, CDK2, ZNF28, CBLN2, KCNH5, VARS2, HYKK, LRP1, MSH6, SEZ6L, PDZRN3, HNF1B, TRIM71, SOX30,
FMO4, KCNS3, KCNMA1, ZBTB9, PBX2, RARB, MARCHF5, ADCY2, ANXA2, WWOX
